microRNA set: NRP2
Species: Homo sapiens
Database: miEAA, miRTarBase mature

microRNAs (13):
- hsa-miR-655-3p
- hsa-miR-335-5p
- hsa-miR-374c-5p
- hsa-miR-196a-5p
- hsa-miR-369-3p
- hsa-miR-374b-5p
- hsa-miR-486-5p
- hsa-miR-3163
- hsa-miR-10b-5p
- hsa-miR-5692c
- hsa-miR-374a-5p
- hsa-miR-331-3p
- hsa-miR-5692b
